Organism: Mus musculus
Source: miEAA, NPInter mature

microRNAs (2):
- mmu-miR-543-3p
- mmu-miR-875-3p

microRNA set: Bcl7a
